piRNA biosynthetic process (GO:1990511)
Danio rerio, FishEnrichr library GO Biological Process GeneRIF Predicted zscore

Set type: genes predicted for the term from their co-expression with genes already linked to it

Genes (38):
smad7, heg1, cap2, mef2cb, kdr, mul2, tgfb1a, kank3, ldb2a, avpr1ab, macf1a, zdhhc16a, kdrl, tll1, sim1a, popdc2, pdgfrb, clcn2b, asic1a, cdh5, il6st, draxina, spred2b, adgra2, scube1,
flt1, pdlim5a, tie1, foxo4, twsg1a, eng, lrp5, popdc1, ahr2, fgfrl1b, abrab, robo4, egfra
